# Giant Cell Tumor of Bone

Organism: Homo sapiens
Source: DisGeNET, all sources
Class: Neoplastic Process

Score 0.3 or more (1):
- H3-3A (H3.3 histone A)

Score 0.1 to 0.3 (3):
- H3-3B (H3.3 histone B)
- TNFSF11 (TNF superfamily member 11)
- PORCN (porcupine O-acyltransferase)

Score below 0.1, mostly text-mined (109):
- MMP9 (matrix metallopeptidase 9)
- TNFRSF11A (TNF receptor superfamily member 11a)
- RUNX2 (RUNX family transcription factor 2)
- CTSK (cathepsin K)
- SPP1 (secreted phosphoprotein 1)
- VEGFA (vascular endothelial growth factor A)
- CCND1 (cyclin D1)
- CEBPB (CCAAT enhancer binding protein beta)
- HIF1A (hypoxia inducible factor 1 subunit alpha)
- HTC2 (hypertrichosis 2 (generalized, congenital))
- IDH2 (isocitrate dehydrogenase (NADP(+)) 2)
- CXCL8 (C-X-C motif chemokine ligand 8)
- MMP2 (matrix metallopeptidase 2)
- TNFRSF11B (TNF receptor superfamily member 11b)
- TP53 (tumor protein p53)
- VDR (vitamin D receptor)
- TP63 (tumor protein p63)
- MIR127 (microRNA 127)
- MIR30A (microRNA 30a)
- AKT1 (AKT serine/threonine kinase 1)
- ANXA2 (annexin A2)
- AR (androgen receptor)
- BGLAP (bone gamma-carboxyglutamate protein)
- BRAF (B-Raf proto-oncogene, serine/threonine kinase)
- BTF3P11 (basic transcription factor 3 pseudogene 11)
- CALCA (calcitonin related polypeptide alpha)
- CALCR (calcitonin receptor)
- RUNX3 (RUNX family transcription factor 3)
- CD6 (CD6 molecule)
- CD14 (CD14 molecule)
- CD34 (CD34 molecule)
- CD36 (CD36 molecule (CD36 blood group))
- CTNNB1 (catenin beta 1)
- CTSZ (cathepsin Z)
- DCN (decorin)
- DIO3 (iodothyronine deiodinase 3)
- DPT (dermatopontin)
- EGF (epidermal growth factor)
- EGFR (epidermal growth factor receptor)
- MARK2 (microtubule affinity regulating kinase 2)
- ESR1 (estrogen receptor 1)
- ETFA (electron transfer flavoprotein subunit alpha)
- EWSR1 (EWS RNA binding protein 1)
- F2R (coagulation factor II thrombin receptor)
- FGF11 (fibroblast growth factor 11)
- GJA1 (gap junction protein alpha 1)
- GPX1 (glutathione peroxidase 1)
- NR3C1 (nuclear receptor subfamily 3 group C member 1)
- HGF (hepatocyte growth factor)
- HLA-DRB1 (major histocompatibility complex, class II, DR beta 1)
- HOXA1 (homeobox A1)
- IGF1 (insulin like growth factor 1)
- IL6 (interleukin 6)
- ITGAV (integrin subunit alpha V)
- LUM (lumican)
- SMAD3 (SMAD family member 3)
- MDM2 (MDM2 proto-oncogene)
- MMP13 (matrix metallopeptidase 13)
- MUC1 (mucin 1, cell surface associated)
- MYC (MYC proto-oncogene, bHLH transcription factor)
- NFIB (nuclear factor I B)
- ODF1 (outer dense fiber of sperm tails 1)
- P2RY2 (purinergic receptor P2Y2)
- PCNA (proliferating cell nuclear antigen)
- PLAUR (plasminogen activator, urokinase receptor)
- CTSA (cathepsin A)
- PTHLH (parathyroid hormone like hormone)
- PTPN11 (protein tyrosine phosphatase non-receptor type 11)
- RAC1 (Rac family small GTPase 1)
- RPE65 (retinoid isomerohydrolase RPE65)
- S100A1 (S100 calcium binding protein A1)
- S100B (S100 calcium binding protein B)
- CCL2 (C-C motif chemokine ligand 2)
- CCL20 (C-C motif chemokine ligand 20)
- CXCL12 (C-X-C motif chemokine ligand 12)
- SFRP4 (secreted frizzled related protein 4)
- STAT1 (signal transducer and activator of transcription 1)
- TGFB1 (transforming growth factor beta 1)
- TGFB2 (transforming growth factor beta 2)
- THBS1 (thrombospondin 1)
- THBS2 (thrombospondin 2)
- TWIST1 (twist family bHLH transcription factor 1)
- UVRAG (UV radiation resistance associated)
- WEE1 (WEE1 G2 checkpoint kinase)
- DLK1 (delta like non-canonical Notch ligand 1)
- TNFRSF10A (TNF receptor superfamily member 10a)
- NR1I2 (nuclear receptor subfamily 1 group I member 2)
- USP6 (ubiquitin specific peptidase 6)
- PDCD5 (programmed cell death 5)
- MSC (musculin)
- PDIA6 (protein disulfide isomerase family A member 6)
- OPTN (optineurin)
- CKAP4 (cytoskeleton associated protein 4)
- ANGPTL4 (angiopoietin like 4)
- GDE1 (glycerophosphodiester phosphodiesterase 1)
- COA1 (cytochrome c oxidase assembly factor 1)
- SLC52A2 (solute carrier family 52 member 2)
- CD276 (CD276 molecule)
- MTDH (metadherin)
- SP7 (Sp7 transcription factor)
- PWAR1 (Prader Willi/Angelman region RNA 1)
- MIR106B (microRNA 106b)
- MIR136 (microRNA 136)
- MIR19A (microRNA 19a)
- MIR210 (microRNA 210)
- MIR223 (microRNA 223)
- MIR30C1 (microRNA 30c-1)
- MIR30C2 (microRNA 30c-2)
- MIR302C (microRNA 302c)

UMLS: C0206638
